# RBM24

Organism: Homo sapiens
Source: miEAA, miRTarBase mature

microRNAs (7):
hsa-miR-1245b-5p hsa-miR-3142 hsa-miR-124-3p hsa-miR-148a-5p hsa-miR-3168 hsa-miR-1295b-3p hsa-miR-128-3p
